Organism: Danio rerio
Source: FishEnrichr library GO Biological Process 2018
Set type: genes annotated to a Gene Ontology biological process

Genes (17):
- cradd (CARD and death domain containing adaptor protein)
- casp10 (caspase 10, apoptosis-related cysteine peptidase)
- apaf1 (apoptotic peptidase activating factor 1)
- si:dkey-103e21
- hip1rb (huntingtin interacting protein 1 related b)
- bcl10 (BCL10 immune signaling adaptor)
- caspb (caspase b)
- caspbl (caspase b, like)
- casp8l1 (caspase 8, apoptosis-related cysteine peptidase, like 1)
- diabloa (diablo, IAP-binding mitochondrial protein a)
- casp20 (caspase 20, apoptosis-related cysteine peptidase)
- mul2 (mitochondrial E3 ubiquitin protein ligase 2)
- hip1 (huntingtin interacting protein 1)
- diablob (diablo, IAP-binding mitochondrial protein b)
- casp8 (caspase 8, apoptosis-related cysteine peptidase)
- caspa (caspase a)
- casp23 (caspase 23, apoptosis-related cysteine peptidase)

Gene list: activation of cysteine-type endopeptidase activity involved in apoptotic process (GO:0006919)
